Compound: NISOXETINE
Species: Homo sapiens
Database: Probes & Drugs

Targets (7):
- HTR2A (5-hydroxytryptamine receptor 2A): biochemical pActivity 6.21
- ADRA1A (adrenoceptor alpha 1A): biochemical pActivity 5.37
- SLC6A3 (solute carrier family 6 member 3): inhibitor; biochemical pActivity 7.08; cellular pActivity 6.51
- SLC6A4 (solute carrier family 6 member 4): inhibitor; biochemical pActivity 7.26; cellular pActivity 6.62
- CHRM2 (cholinergic receptor muscarinic 2): biochemical pActivity 5.3
- PMP22 (peripheral myelin protein 22): biochemical pActivity 4.07
- SLC6A2 (solute carrier family 6 member 2): biochemical pActivity 7.84
